Organism: Xenopus laevis
Source: Xenbase phenotype annotations

Genes whose perturbation gives this phenotype (2):
- cdh3.S (cadherin 3 S homeolog): morpholino injection PMID:22328523
- cdh3.L (cadherin 3 L homeolog): morpholino injection PMID:22328523

Phenotype: abnormal mesodermal cell morphology
Any unspecified morphological anomaly of the mesodermal cell, such as, for example, abnormal shape or colour.
Identifier: XPO:0102901
Synonyms: abnormal morphology of mesodermal cell
